Organism: Mus musculus
Source: Mouse Genome Informatics, Mammalian Phenotype annotations of single-gene genotypes

Genes whose perturbation gives this phenotype (2):
- Bfsp2 (beaded filament structural protein 2, phakinin): Bfsp2<tm1Raq>/Bfsp2<tm1Raq> PMID:12573667
- Lum (lumican): Lum<tm1Chak>/Lum<tm1Chak> PMID:11006226

Phenotype: increased corneal light-scattering
anomaly in the normal transmission of light through the cornea; light is reflected or absorbed instead; often due to anomalies in the arrangement of lamella in the corneal stroma
Identifier: MP:0003096
Parent terms: is a abnormal eye physiology
